Gene class: Brain expression cluster 34: Non-specific - Mixed function
Species: Homo sapiens
Database: Human Protein Atlas

Genes (433):
SIAH2, TPPP, MYO5A, KIAA0408, YEATS2, TP53RK, SRPK2, VRK1, MARK2, CDK17, AASDHPPT, RFT1, DPP8, RERE, DENND11, BTBD3, MTMR7, REXO4, ZDHHC8, RRP1, PEAK1, TMEM242, CEP72, CALM2, HNRNPUL2,
NAA25, RBBP5, ANKRD39, MAP3K4, NCAPD3, OR2C1, PARP6, USP21, NCBP2L, FBXW7, ZNF892, GARNL3, ZSCAN31, HECW2, ETFBKMT, MIS18A, KIRREL2, LIME1, ASH1L, PDF, GSTM5, BCAS3, RMDN2, RBMX2, APOA1,
SEH1L, SLC68A1, IFNA6, ENSG00000276302, PBOV1, TRBV7-4, HACE1, RIMS2, POLR3K, PRR27, POP7, TUBGCP5, DIRAS2, ZFP1, CACYBP, CTU2, TRDJ2, PPAN, ASAH2B, TET3, GATAD2B, LCMT1, TOPBP1, GUF1, EIF2AK4,
CKAP5, AMBRA1, TMEM131L, NCAPH2, ZNF318, CMTM2, VTA1, FBXO45, TRIM23, GLCCI1, RYR2, DNA2, PSD3, TSPAN5, RSC1A1, USP33, TCF4, ATG14, HINFP, AKT3, PXMP4, PLA2G4F, RPUSD2, TADA2A, FAM13B,
METAP1D, APOC4, SLC24A2, IRF2BP1, ACTR5, KLF13, PPP2CA, ZNF682, THPO, CCL3, FTCD, LOC128031837, STAM, PNPLA7, TMUB2, ZSCAN26, SRP19, TNRC6C, CTCF, PDC, ZNF418, CATSPERB, SERF1B, ADA, USP25,
UBE2W, NOMO3, MACIR, ROCK2, RAD18, DGKA, CNKSR2, YY1, ZNF706, ENSG00000291312, WDR75, COA5, GNB1L, STX6, CDC40, MAP2K5, IQCF3, PTGES3L, UBOX5, SH3BP5, KIF5C, HOMER1, EPG5, ATF2, WDHD1,
SMIM10L3, LYSMD4, TNFSF9, PGBD1, TTC9C, KCTD6, PPP1R12A, FAM217B, ARHGEF7, GRK6, NUFIP1, SMARCD1, SUCLA2, PDCD2L, RPL7L1, HECTD2, ABCC12, TNFRSF17, RNASEH2B, MISP3, NFIX, TXNL1, GPR61, IGLV5-52, INO80B,
ANKRD13B, JOSD1, KHSRP, NIN, WDR41, HAUS7, ZBTB38, EXOSC9, GNAO1, UMPS, TGFBRAP1, RAD51D, E2F1, PARP2, CAMSAP2, ZNF189, MEF2D, STIL, PHACTR3, RGS7, NLE1, RLIG1, SH3GL1, XKR5, FUS,
BCAR1, MADD, ARFGEF3, UBE2E2, FAF1, RTN4R, FIGNL1, SH3BP5L, FKBP3, TXNDC16, ZNF655, METTL6, KCNJ9, TRPV3, UBE3B, COA7, PRR22, BGN, AMZ2, LRRTM2, DRAP1, CEACAM8, UBR3, VHL, GSTO2,
MGRN1, PRKACB, RSAD1, HBE1, PUS1, ZDHHC11B, COPS7B, RYBP, CHTF18, SHLD3, API5, FSD2, BRMS1L, FAM220A, APAF1, PFAS, ELOC, MCTS1, ZSWIM8, AMN1, FBXO28, NF1, XRCC5, NFIB, SBNO1,
PRCC, RHOT1, EPS15, LOC128706665, CCDC62, PDE1A, MAN2C1, SETD3, KLHL42, NIF3L1, KNSTRN, PPM1A, ZSCAN22, PPP2R2A, TBX1, TRMT44, ZC3H15, CCDC59, TMEFF2, IMPG1, ATOH7, ENSG00000273748, TRIM46, ANKS1B, VPS33A,
TMED6, GPR22, CDC42BPA, ZNF785, MBD1, B3GNT6, FAM90A1, HNRNPLL, R3HDML, NAPEPLD, UBALD1, ALKBH4, SIRPB1, MINDY3, PLAC8L1, SFXN3, CCL20, SLU7, MSANTD4, FAM133B, RBM48, ANAPC15, ZFR, SUPT3H, MNAT1,
NOP16, SLC37A3, MBLAC2, CYB561D1, DLG2, SELENOI, FAM240B, STYXL1, H2BC15, ZNF202, JMY, TRAV41, GOPC, LRFN4, SLC25A16, TRAF6, ZNF236, SPDYA, TBL1XR1, TERF2, SLC4A1AP, ADGRB3, PROP1, ICA1, CEACAM6,
SPC25, RNF34, CES4A, GPN2, SEC61A2, ZNF239, FEM1B, SLC30A4, TOGARAM1, CRTC1, NLGN4Y, SENP5, AP4S1, PSPC1, NELFA, SAMD12, CRYAA, R3HDM4, VCPIP1, GNL3, PKD2L2, PDHX, MTMR12, CCDC43, DRAXIN,
ELP3, SPECC1, SOHLH2, NUDC, TRMT1, CPHXL2, LIN37, MINAR2, RAB11FIP4, LRRC57, ABTB1, TTL, B3GNT4, ZNF354A, OOSP1, CDC23, FOXK2, SPIRE1, TRHDE, FERRY3, EDC4, CSNK1E, ALDOB, LARP1B, ARHGAP26,
PPIH, BRPF3, MICU3, ACOX3, UCHL5, POLN, MAIP1, ZNF48, SLC25A46, ZDHHC17, PCDHB2, DDX10, CHRD, ZNF496, SNX15, ZMYM2, GK3, HDGFL2, CRYM, RPRD1A, SERHL2, UBR7, MEIOC, CD47, NALCN,
PDS5B, STOX2, ATP6V1C2, SUPV3L1, RTCA, ANKRD11, ANKRD13C, VN1R5, RPP30, TEDC1, FAM153A, AKAP8L, RPE, NR2C2, RASAL1, UTP15, MRPL39, SPICE1, LYRM7, ACAP3, ISY1-RAB43, CXCL17, ZC3H6, ARGLU1, ZNF316,
NR1I3, ZNF534, STK11IP, PPP1R3F, CASP6, ENSG00000268361, MSANTD3-TMEFF1, OMG
